Transcription factor: PURB (purine rich element binding protein B)
Species: Homo sapiens
Database: ChEA3 tissue library, other lower GI
Content: genes co-expressed with the factor in samples of this tissue

Co-expressed genes (300):
IPO7, DDX6, SPCS3, CCNJ, SYNCRIP, GTF2A1, ZBTB6, PPP1CB, ZBTB33, ACTR2, RANBP6, FMR1, ZNF770, FBXO11, VPS26A, NUFIP2, RP3-468K18.6, BMI1, SOCS4, CGGBP1, BBS10, GOLT1B, LYSMD3, UHMK1, CBFB,
VN1R83P, CDC50A, RAD23B, NXT2, SMIM13, CATSPERE, QKI, TIGD7, MTX3, ZBTB26, ZXDB, FAM199X, TMED10, MYSM1, GOLGA8J, YAP1, CAPZA1, AC069282.6, MANEA, TRIM60P18, ZDHHC17, TTC14, DCAF17, CNOT6, RP11-488L18.4,
MIS12, ZNF878, STAM2, MOB1B, TMEM263, RNF146, TRUB1, FOXD4L5, ABCE1, PTPN11, SCOC, GTF2H2C_2, POLI, LRRC70, ADAM10, CHIC1, TMEM123, RIMOC1, OSTCP1, LARP4, ZNF449, ARPP19, RAB5A, GABPA, SLC25A36,
RP4-800G7.3, GNPDA2, BCLAF1, TBC1D15, TRAPPC13, GXYLT1, IKZF5, TRAPPC6B, INTS2, SFPQ, IGIP, CTD-2623N2.3, FAM8A1, ZNF25, FAM76B, DCK, TRMT13, RP13-210D15.8, PPP2R5E, RB1, CALM2P2, SRSF10, DDX3X, FGFR1OP2, ZRANB2,
TMX3, ERI1, FAR1, RP11-562I5.1, AP1S2, PRKAR1A, CDC42, ZBTB1, NDFIP1, SGPP1, UBE2E1, RP11-724O16.1, G3BP1, BPNT2, PCMTD2, ZNF670, UBA5, CTD-2561J22.2, PAN3, IFT80, YWHAZ, TAS2R20, SLC36A4, MBTD1, WDR26,
SAR1A, PCNP, IMPACT, MICU2, ATAD1, ZNF146, RP11-397J20.1, RNF139, RP11-562I5.2, AC008914.1, NFYB, PRPS1P2, DCUN1D4, LIG4, C2CD5, ZHX1, MAP3K2, UBA6, RBAK, ZMPSTE24, UBE2D3, ATG4C, RP11-110I1.5, BMS1P16, UFM1,
DIMT1, ERGIC2, HSPA13, AC008746.5, CLDN12, SIRT1, TMEM167A, ZNF354C, ANKRD13C, ERVFRD-3, RP11-611L7.2, SMIM17, PRKAA1, HS2ST1, ZFP69, CPNE3, TMED7, PPP4R3B, EPM2AIP1, YOD1, SLC25A40, POT1, ETNK1, SLC25A46, PPP3R1,
JMY, RCHY1, MIER1, HNRNPA3, ZFP2, NAA50, WDR36, ALG6, BNIP2, RP11-258C19.4, CTAGE7P, DPP8, FKTN, EXOC8, MSL2, UBA3, RP11-526D8.11, TSLIG3B, COPS2, CTD-2331H12.5, RP11-242D8.2, C18orf54, RP11-255H23.5, MBLAC2, NOXRED1,
RPE, CYYR1, APPL1, ETAA1, CCDC117, RP11-458F8.1, ZNF24, ZNF117, VN1R81P, CNEP1R1, TAF5, YIPF6, CARNMT1, MARCHF5, UBE2D1, HAUS6, ZNF182, TUBE1, LEMD3, NAA30, DSCC1, OTUD4, SRSF1, CTC-493P15.2, FAM13B,
RRM2B, EFCAB7, ELOCP19, RP11-1365D11.1, RWDD4, OCLM, RP11-603J24.9, B3GALNT1, PAX6, EIF4EP1, AGL, TRPC1, YWHAZP4, NEDD1, TMED8, BZW1, ELMOD2, ZNF107, RBMS1, PTAR1, TAF1A, MFAP3, GPR180, CHORDC1, AGPS,
LONRF1, CCDC82, SMARCAD1, BNIP3P17, ETV3, RP11-517P14.7, SYPL1, TRMT1L, SLC22A16, ZNF92, ARF6, RP11-686D22.3, TMX1, PCMTD1, PPTC7, VAMP4, RBM18, FCF1P2, TMEM33, HNRNPU, DCUN1D1, SEC63, CD46, ORMDL1, DNAJC25-GNG10,
LRRC39, ZNF326, TWF1, CERT1, CTD-2062F14.2, EIF1AX, RP11-326C3.16, RP11-30L15.4, ZBTB41, CLK1, UBE2K, RABGGTB, GMFB, EIF3EP1, FHIP2A, ZFP28, IREB2, EXOC5, PRPF39, UBE2Q2, UBXN7, ZNF655, DCD, PAQR3, USPL1
